# TG(18:1(11Z)/20:4(8Z,11Z,14Z,17Z)/18:1(9Z))

Organism: Homo sapiens
Source: Harmonizome dataset HMDB Metabolites of Enzymes
Set type: metabolite
Association: protein-metabolite associations by manual literature curation
Measurement: association by literature curation

Genes (34):
APOA1, PNLIPRP1, SLC27A1, MOGAT1, PNLIP, LIPC, CETP, LPL, PNLIPRP2, PNPLA4, APOC3, CEL, LIPF, MOGAT3, DGAT1, CPT1A, CES1, CPT2, APOB, LIPG, APOE, MGLL, CD36, MOGAT2, CPT1B,
PLB1, APOA4, MTTP, APOA5, LIPA, P4HB, DGAT2, PNPLA3, LIPE

Link: http://www.hmdb.ca/metabolites/HMDB49598
